Organism: Mus musculus (genes given as human orthologs)
Source: Harmonizome dataset MPO Gene-Phenotype Associations
Set type: phenotype
Association: gene-phenotype associations from phenotyping studies of knockout mice
Measurement: association by various assays depending on phenotype

Genes (142):
HEXB, CDKN1B, MPV17, GLMP, GSK3B, HGF, PHIP, MDK, PRKAG1, IFT88, TSC1, JUN, RB1, CEBPA, SPTA1, BIN3, AZIN1, CYP2E1, CLN3, CP, CBS, CLCA2, ABL1, UACA, CCR1,
ADA, ARSG, TAB2, PEMT, SLC22A5, NR1H4, SLC27A5, PPARG, JARID2, GPAM, ACOX1, NAGLU, ERCC5, PKD1, ATG5, SIRT7, RTN4RL1, FOXP3, EGFR, BCR, MMUT, MET, ATF4, PSAP, SOD2,
NGFR, PCTP, BRD4, MYB, RAF1, TLR2, AHR, BPNT1, ATP7B, HMGCL, CYP19A1, ALMS1, IQGAP2, HSPG2, MANBA, LRP1, LIPA, ENTPD5, MST1, KMT2B, BICC1, RDH10, CSF1, HJV, TK2,
MAP2K4, PROS1, SLC13A5, MIR122, MTF1, CTBS, FOXM1, SIK3, RFX5, SCP2, NOS3, NEU1, NCOA6, VPS54, ERCC1, WASF1, ACVRL1, GRN, TTC7A, GNMT, HADHA, ARG1, TIMP3, THEM4, SLC20A1,
VTI1B, PEX11A, SLC19A3, TWIST2, ABCB11, FAH, GOLM1, RB1CC1, GLB1, CCR5, SKP2, BIRC6, MED1, RELA, ABCB4, HR, PPARA, RGN, ZDHHC13, AKT1, HHEX, MAN2C1, NOTCH1, MAN2B1, GTF2IRD1,
NOS1, KRT8, TLR4, HNF1A, FASLG, RPS6, GIMAP1-GIMAP5, NCOR1, JAK1, CTHRC1, PITPNA, FAS, IKBKB, LIF, CRH, GSTZ1, HEXA

Gene list: abnormal liver parenchyma morphology
Link: http://www.informatics.jax.org/searches/Phat.cgi?id=MP:0008986
